Gene list: Human papillomavirus type 108 E1 (gene: E1)
Species: Homo sapiens
Database: Enrichr library Virus-Host PPI P-HIPSTer 2020
Set type: human proteins that interact, or are predicted to interact, with a virus or viral protein
Resource: http://phipster.org/

Genes (30):
- APP (amyloid beta precursor protein)
- ATM (ATM serine/threonine kinase)
- BAG3 (BAG cochaperone 3)
- CD8A (CD8 subunit alpha)
- CTNNB1 (catenin beta 1)
- ELAVL1 (ELAV like RNA binding protein 1)
- ESR1 (estrogen receptor 1)
- FN1 (fibronectin 1)
- GRB2 (growth factor receptor bound protein 2)
- NPM1 (nucleophosmin 1)
- PRPF40A (pre-mRNA processing factor 40A)
- RAD23B (RAD23 nucleotide excision repair protein B)
- SFN (stratifin)
- SQSTM1 (sequestosome 1)
- SRC (SRC proto-oncogene, non-receptor tyrosine kinase)
- STAT1 (signal transducer and activator of transcription 1)
- STAT3 (signal transducer and activator of transcription 3)
- TAP2 (transporter 2, ATP binding cassette subfamily B member)
- TERF1 (telomeric repeat binding factor 1)
- TERF2 (telomeric repeat binding factor 2)
- TK1 (thymidine kinase 1)
- TRIM28 (tripartite motif containing 28)
- VCAM1 (vascular cell adhesion molecule 1)
- VCP (valosin containing protein)
- YWHAB (tyrosine 3-monooxygenase/tryptophan 5-monooxygenase activation protein beta)
- YWHAE (tyrosine 3-monooxygenase/tryptophan 5-monooxygenase activation protein epsilon)
- YWHAG (tyrosine 3-monooxygenase/tryptophan 5-monooxygenase activation protein gamma)
- YWHAH (tyrosine 3-monooxygenase/tryptophan 5-monooxygenase activation protein eta)
- YWHAQ (tyrosine 3-monooxygenase/tryptophan 5-monooxygenase activation protein theta)
- YWHAZ (tyrosine 3-monooxygenase/tryptophan 5-monooxygenase activation protein zeta)
